# MP:0004609 vertebral fusion

Organism: Mus musculus
Source: Enrichr library MGI Mammalian Phenotype 2017
Set type: genes associated with a phenotype

Genes (40):
- Lfng (LFNG O-fucosylpeptide 3-beta-N-acetylglucosaminyltransferase)
- Kat14 (lysine acetyltransferase 14)
- Lrig1 (leucine-rich repeats and immunoglobulin-like domains 1)
- Dnase1l2 (deoxyribonuclease 1-like 2)
- Psen1 (presenilin 1)
- Fgfr2 (fibroblast growth factor receptor 2)
- Wnt5a (WNT family member 5A)
- Asxl1 (ASXL transcriptional regulator 1)
- Abca4 (ATP-binding cassette, sub-family A member 4)
- Sel1l (sel-1 suppressor of lin-12-like (C. elegans))
- Nrarp (Notch-regulated ankyrin repeat protein)
- Dhrs3 (dehydrogenase/reductase 3)
- Setd5 (SET domain containing 5)
- Ttc28 (tetratricopeptide repeat domain 28)
- Mesp2 (mesoderm posterior 2)
- Hes7 (hes family bHLH transcription factor 7)
- Gli3 (GLI-Kruppel family member GLI3)
- Meox1 (mesenchyme homeobox 1)
- Lrp6 (low density lipoprotein receptor-related protein 6)
- Cbx5 (chromobox 5)
- Os9 (amplified in osteosarcoma)
- Xbp1 (X-box binding protein 1)
- Vangl2 (VANGL planar cell polarity 2)
- Ppp1r42 (protein phosphatase 1, regulatory subunit 42)
- Dscc1 (DNA replication and sister chromatid cohesion 1)
- T (brachyury, T-box transcription factor T)
- Selenon (selenoprotein N)
- Wdr37 (WD repeat domain 37)
- Flnb (filamin, beta)
- Cpap (centrosome assembly and centriole elongation protein)
- Acvr1 (activin A receptor, type 1)
- Rpl38 (ribosomal protein L38)
- Gna11 (guanine nucleotide binding protein, alpha 11)
- Fkbp8 (FK506 binding protein 8)
- Slc29a1 (solute carrier family 29 (nucleoside transporters), member 1)
- Lyplal1 (lysophospholipase-like 1)
- Mycn (Mycn proto-oncogene, bHLH transcription factor)
- Arpc1b (actin related protein 2/3 complex, subunit 1B)
- Ushbp1 (USH1 protein network component harmonin binding protein 1)
- Rps7 (ribosomal protein S7)
